Organism: Saccharomyces cerevisiae S288C
Source: Saccharomyces Genome Database phenotype annotations

Genes whose perturbation gives this phenotype (21):
- BNI1 (formin BNI1): null, homozygous diploid PMID:27734932
- CCS1 (copper chaperone CCS1): null, homozygous diploid PMID:27734932
- CIS3 (Cis3p): null, heterozygous diploid, systematic mutation set PMID:14718172
- DUN1 (serine/threonine protein kinase DUN1): null, classical genetics PMID:27734932
- ERG3 (C-5 sterol desaturase): null, homozygous diploid PMID:27734932
- ERV14 (cornichon family protein): null, homozygous diploid PMID:27734932
- GAL11 (Gal11p): null, homozygous diploid PMID:27734932
- GAS1 (1,3-beta-glucanosyltransferase GAS1): null, homozygous diploid PMID:27734932
- GSH1 (glutamate--cysteine ligase): null, homozygous diploid PMID:27734932
- LEM3 (Lem3p): null, homozygous diploid PMID:27734932
- PRS1 (ribose phosphate diphosphokinase subunit PRS1): null, classical genetics, synthetic complete medium (SC) PMID:19754463
- PRS3 (ribose phosphate diphosphokinase subunit PRS3): null, classical genetics, synthetic complete medium (SC) PMID:19754463
- PTC1 (type 2C protein phosphatase PTC1): null, homozygous diploid PMID:27734932
- SAC1 (phosphatidylinositol-3-phosphatase SAC1): null, homozygous diploid PMID:27734932
- SLG1 (Slg1p): null, homozygous diploid PMID:27734932
- SLT2 (mitogen-activated serine/threonine-protein kinase SLT2): null, homozygous diploid PMID:27734932
- SML1 (ribonucleotide reductase inhibiting protein SML1): null, classical genetics PMID:27734932
- SOD1 (superoxide dismutase SOD1): null, homozygous diploid PMID:27734932
- SWI6 (transcriptional regulator SWI6): null, homozygous diploid PMID:27734932
- TDP1 (tyrosyl-DNA phosphodiesterase 1): overexpression, classical genetics PMID:27551064
- VMA3 (H(+)-transporting V0 sector ATPase subunit c): null, homozygous diploid PMID:27734932

Phenotype: resistance to chemicals: decreased (valproic acid)
Parent terms: is a resistance to chemicals: decreased
